PD 98059
Homo sapiens, DSigDB

Evidence: ChEMBL activity

Targets (16):
- ATAD5 (ATPase family AAA domain containing 5): Potency 2908.1 nM
- CYP1A2 (cytochrome P450 family 1 subfamily A member 2): AC50 199.53 nM
- CYP2C19 (cytochrome P450 family 2 subfamily C member 19): AC50 6309.57 nM; Potency 6309.6 nM
- CYP2C9 (cytochrome P450 family 2 subfamily C member 9): AC50 31622.8 nM; Potency 31622.8 nM
- CYP2D6 (cytochrome P450 family 2 subfamily D member 6 (gene/pseudogene)): AC50 7943.28 nM; Potency 7943.3 nM
- CYP3A4 (cytochrome P450 family 3 subfamily A member 4): AC50 7943.28 nM; Potency 7943.3 nM
- HPGD (15-hydroxyprostaglandin dehydrogenase): Potency 12589.3 nM; Potency 6309.6 nM
- MAPK1 (mitogen-activated protein kinase 1): Potency 3981.1 nM; Potency 3162.3 nM; Potency 5011.9 nM
- MAPK3 (mitogen-activated protein kinase 3)
- MAPT (microtubule associated protein tau): Potency 15848.9 nM
- NPC1 (NPC intracellular cholesterol transporter 1): Potency 2310.9 nM
- PKM (pyruvate kinase M1/2): Potency 15848.9 nM
- RAB9A (RAB9A, member RAS oncogene family): Potency 2059.6 nM
- SMN1; SMN2: Potency 7943.3 nM; Potency 8912.5 nM; Potency 11220.2 nM
- THPO (thrombopoietin): Potency 398.1 nM
- TP53 (tumor protein p53): Potency 5011.9 nM; Potency 7943.3 nM
